common atrial chamber right part valve
Mus musculus, Alliance of Genome Resources curated wild-type expression

Identifier: EMAPA:17009
Parent terms: part of common atrial chamber right part
Child terms with annotated genes: common atrial chamber right part venous valve (2)
Aspect: anatomical structure

Genes expressed here (2):
- Foxc1 (forkhead box C1): (TS17, RNA in situ) PMID:10479458
- Foxc2 (forkhead box C2): (TS17, RNA in situ) PMID:10479458

Further genes annotated to more specific terms (2):
Shox2, Tbx3
